Organism: Saccharomyces cerevisiae
Source: YeastEnrichr library GO Molecular Function 2018
Set type: genes annotated to a Gene Ontology molecular function

Genes (26):
- RPS3 (40S ribosomal protein uS3 RPS3)
- MSH2 (mismatch repair ATPase MSH2)
- RAD34 (Rad34p)
- LCD1 (Lcd1p)
- RFA1 (replication factor A subunit protein RFA1)
- MSH6 (mismatch repair ATPase MSH6)
- MAG1 (DNA-3-methyladenine glycosylase II)
- MSH1 (mismatch repair ATPase MSH1)
- MSH4 (MutS family protein MSH4)
- RAD7 (UV-damaged DNA-binding protein RAD7)
- MSH3 (mismatch repair protein MSH3)
- RAD1 (ssDNA endodeoxyribonuclease RAD1)
- SMC5 (DNA repair ATPase SMC5)
- IXR1 (DNA-binding transcription repressor IXR1)
- RFA2 (Rfa2p)
- RAD16 (DNA repair protein RAD16)
- PSO2 (DNA cross-link repair protein PSO2)
- MSH5 (MutS family protein MSH5)
- RAD23 (Rad23p)
- HNT3 (DNA 5'-adenosine monophosphate hydrolase)
- RAD3 (TFIIH/NER complex ATP-dependent 5'-3' DNA helicase subunit RAD3)
- RAD4 (Rad4p)
- YKU70 (ATP-dependent DNA helicase YKU70)
- RAD10 (DNA repair protein RAD10)
- SMC6 (DNA repair protein SMC6)
- RAD14 (DNA repair protein RAD14)

Gene list: damaged DNA binding (GO:0003684)
